microRNA set: ciliary transition zone assembly (GO:1905349)
Species: Mus musculus
Database: miEAA, GO Annotations indirect mature

microRNAs (6):
mmu-miR-1195, mmu-miR-1199-5p, mmu-miR-1896, mmu-miR-298-5p, mmu-miR-3089-5p, mmu-miR-709
